# argininosuccinate synthase activity

Organism: Gallus gallus
Source: Gene Ontology annotations
Aspect: molecular function
Evidence codes: IBA biological aspect of ancestor; IDA direct assay; IEA electronic annotation; ISS sequence or structural similarity

Catalysis of the reaction: ATP + L-citrulline + L-aspartate = AMP + diphosphate + (N(omega)-L-arginino)succinate.

Genes annotated directly (1):
- ASS1 (argininosuccinate synthase 1): enables, IDA PMID:14064979; IEA; IBA; ISS

Identifier: GO:0004055
Parent terms: is a ligase activity, forming carbon-nitrogen bonds
